Organism: Homo sapiens
Source: Harmonizome dataset ENCODE Transcription Factor Binding Site Profiles (part 2 of 2)
Set type: transcription factor binding site profile
Association: gene-transcription factor binding site profile associations by binding of transcription factor near transcription start site of gene in cell line
Measurement: transcription factor DNA-binding by ChIP-seq

Genes, continued:
SPNS1 SPAG5-AS1 RASL11A CNOT2 BBS12 HNRNPA1 WARS2 MATCAP1 DYNLL2 RNF26 GIN1 POLR1D ANXA7 DHRSX SHARPIN TRAIP RBM22 PEX2 POU3F1 VEGFA RPS21 CDKN2B KDM1A CYP2B6 MORN1
SNRPA1 PPARGC1B MGAT5B SMCO4 ZSCAN4 NUP37 SNX17 SEC11C METTL5 FKTN PEX3 WDR70 ANKRD34C MIR4638 HNRNPUL2-BSCL2 KMT2A LIMS1 CNOT11 MTERF1 PPP6R1 TRIB1 EIF2D PDIA4 PSMB6 APPL2
CECR2 SLC25A33 SYNCRIP SMARCA4 BKGD CEACAM18 GGA2 TXNL4B FLRT3 RANBP2 TIA1 ZBTB35 ARID3B SNORD24 SLC25A27 BBS10 TLCD1 GPCPD1 TRERF1 SNORA17A CCDC28A IFITM3 CHKA PKN1 KLC1
FNDC8 SEC61G GPN1 ITGB1BP1 FNBP4 MTOR TSNAX-DISC1 RABGEF1 ZNF594 MMP24 DDX28 SLC31A1 CLCN3 SCARA3 ALG14 ZNF143 ZNF207 CPEB2 HDLBP H2AC7 C8orf58 GPX1 MT1IP NOM1 MIR3193
LIMD2 NENF GLP1R GRIPAP1 APOM TADA3 TBL3 MED1 SLC25A13 LOC100289495 POLR3B RESP18 STXBP3 REX1BD ASB6 FXR1 NOL10 CDK19 GABRG2 LENG9 MAK16 ID2 METTL18 KIFBP GOLGA3
SRRT MIDEAS GAS5 RPL15 ZNF221 TMEM145 ASB3 USP7 MEF2D LYSMD1 PARVA DRAP1 NME1-NME2 LOC100128288 PITX3 PDE7B DDIAS TGS1 OGDHL PRLHR SNHG3 S100PBP CLK4 WRAP53 GSTCD
ARPC4 TVP23C TRAPPC10 LUZP1 AP2S1 WASF1 FBXL6 CHGA UTS2B HBS1L MXI1 EBPL NRXN1 TBCEL ATRAID CDC7 MRPL51 ADAT2 TRMT10C DMAC1 SUPT16H MIR320A B4GALT3 NDUFV3 SF3A3
SPOP EMILIN1 CTDSPL2 PRKDC MNT RRP1 NACA GPRC5A BIRC6 TBP EPM2A CALR3 TMEM242 STING1 SARM1 TOPORS NUCKS1 ERV3-1 CALM2 RRN3P1 PCDH12 ROM1 SNORD46 CNOT8 CDKN1B
TPI1 KRTAP4-7 CCNA2 USP9X PUM1 CNGA3 UBIAD1 TUBA1A RUSF1 SLC2A4RG SPDL1 SSBP2 SIGMAR1 CETN3 GET4 SS18 COPA FANCL SHC4 JUND PNRC1 NAPA LOC100507462 IP6K2 PIP5K1A
RIMS1 NIBAN3 ANKRD24 SRM RHOB ELOVL1 ZNF746 NDUFV1 PBK DNM1L PHLDB1 LSM1 PML PAK1IP1 TMEM187 NELFB KCNH6 GFM2 DCAF5 HAPLN2 DDX55 ZNF766 CWC25 DIRAS1 SPG7
MTCP1 STX5 RHBDD1 CDC42SE1 WDFY1 PARL ZNF595 MAPKBP1 EFCAB7 SNRNP35 CUL7 PAFAH1B1 MDN1 SNX3 PIGG LTB4R ATG5 FOXRED2 RPL3 RPS20 FAM222A TTC19 GTPBP1 METAP1D SRP68
TAX1BP3 HPD NES MED17 SUPT3H CHAT ZNF562 UBE2D4 TRIM65 ALKBH5 FARSA LINC01816 KRT19 RTF1 ZNF574 RELA TMEM267 NKTR GMEB2 PTPRN ETFDH DDX1 EPC1 KCNE4 RPL7L1
DDX18 RAD17 TNRC18 ARHGDIB SLIRP IGHMBP2 H3C2 ANKHD1 CCDC6 PRDM10 TUBA1C ZNF701 LIX1L CFAP65 CANX PIGW POLA2 B3GALT6 GON4L ZNF10 ZNF792 IGFLR1 KNL1 PRDX4 EEF1E1-BLOC1S5
UBA52 XPO5 PMF1 SART1 GLS GNG4 CD164 LDAH COX8A SNORD1C SNX19 SUPT4H1 DDAH2 CHD3 NCKAP5L AP2B1 RALB LOC100132356 SNORD54 ZNF254 TOB2 COP1 NSL1 CELF6 SMURF2
ERCC5 DIABLO CTNNB1 NPPA IPPK MIR22HG ZNF630 C18orf32 OSGEPL1 HSPE1-MOB4 ATP6V1A STXBP5L RRAS DTYMK CAMSAP2 ZNF281 DDX39B RPS15A SNX24 PCDHA11 ARHGAP44 MED24 MYL6 CCDC34 RPS27L
MIR3188 UBAC2-AS1 PRKCD FKBP2 INTS10 PSMD8 SEC62 MRPL15 CCT6B DDX5 FGF18 SNORA50C RPA1 JAGN1 LRCH4 ID4 SOCS1 HELQ CAMK1G DOT1L BAZ2B HMGCS1 CNTNAP1 ECI2 EVA1A
SNORA67 RPS6 WWP2 SLC39A10 PTPN9 INO80C MACROH2A1 RPL13 BROX CTDSP2 KCNH7 LOC200726 CLDND2 HDAC5 MITD1 TAF2 LIN9 ZDHHC5 RPS15 TMEM183A RBKS SNORA78 CCND1 RNF135 NT5C3B
PGGT1B GPR137 ZDHHC7 CHSY1 MPHOSPH10 MARS2 TAF6L MAPK8IP2 ELOVL6 SNRPF ZDHHC16 CLIC4 SLC71A1 U2AF2 C1orf220 TALDO1 CHRNA9 LRFN2 TMEM65 MIR4492 PDE3A RMND5B PLPP3 CHKB-CPT1B PRR12
VGF PPP2R1B QDPR ZNF146 ANAPC11 OSER1 PRPF38B C10orf88 DERL2 SLC12A2 THEM6 ZNF410 P4HB SLC45A4 RPL23 HCG18 BOLA3-DT NABP2 TSSK6 KCTD3 STIP1 ITIH1 NAA38 TRIP11 ZNF398
RBM43 BDKRB2 MEX3C DGAT1 AHI1-DT CIAPIN1 CLNS1A LHFPL5 SHC1 ID1 RBM15 MIR3913-2 ABCE1 AP3S1 GPR78 TRUB2 ETV3 RUNDC3A RFC2 ZNF500 CCDC63 ATP5MK COG8 SIRT7 TPRKB
APOL2 LUC7L2 CFAP68 BUD23 CLUH HAUS8 GOLPH3 MAGI2-AS3 GAPVD1 PCDHA13 MEIS2 FAM184A FKBP1A-SDCBP2 BATF2 NF1 CSNK1E GJD2 NRF1 TPCN1 RPL35A SND1-IT1 MIR575 BCCIP NDUFAF4 LEMD3
HMGN3 MIR4748 AMER3 TMEM100 TCHP PELI2 THAP12 PPP6C VTRNA1-3 EMC1 PRDX3 COPB1 CTDNEP1 STX3 ARHGEF11 ARHGAP1 SMC3 LOC728175 OLMALINC MINPP1 EPHA10 USP16 ARHGEF12 PLOD3 CHD2
TIMM29 MYH7B LINC02913 RITA1 AKIRIN2 TTC13 SGTA DPP10 RNF214 FASTKD4 LAMP2 KNTC1 ZNF561 SNRPD1 FH SDHAF1 ITFG2 BYSL ATAD2B TTC23 TMEM87A C2orf42 LAMA4 CHGB MIR4647
GPHRB NOL7 CYP20A1 KLHL35 TES APLP1 ADAM15 PHF21B LOC399815 CHPF SSUH2 UBR1 ANP32A BRCC3 KANSL2 RAF1 SOCS6 NCOR1 WDR89 TWF2 LOC100130950 CA6 SRSF1 USE1 CBLN1
EIF2B4 TMEM43 VTA1 LRRC28 RPL12 FGF11 GTF3C6 TIGD4 ABLIM2 CDC20 ADAMTS6 TNPO2 DDX46 SLCO1C1 SNORD76 MORN2 CTBS OGA CHRM5 ZNF708 DKK2 PMS2 R3HCC1 PPIA FERRY3
C2orf76 BTBD10 ENOX1 DRC8 MIR125B2 NCDN SLX9 FUS COLEC11 FLVCR2 CDK5RAP1 ELOC MCPH1 LRRC24 CEP63 MIR3154 NSUN2 TCERG1L TRIM3 ARID2 PPP4R1L CACYBP AAGAB TCTN1 UBTF
HEATR1 JAK1 ERLEC1 HSBP1 RPL18 APPL1 SSR4 TVP23C-CDRT4 MRPL11 INTS6 OSGIN2 YARS1 SLC30A6 MTCL3 CKS1B NEFH LOC284865 CENPQ HAGH H4C1 TRAF4 NFX1 ASH2L MYL12A SCN2A
H4C12 BPIFA4P RAD23A TMEM209 MAML3 NUP205 CISD2 NIP7 GRM2 SLC36A4 TTC4 SNX1 ZNF565 TBC1D9 MIR4651 STRADA GPRIN1 STK17B PET117 KLF16 PAFAH1B3 IFT46 ZNHIT1 TCEA1 BMP1
DHX57 ITGB1 HPCAL4 KCNH8 H2BC15 ETV1 IMPACT TMEM169 MSTO2P PHTF1 RFC4 H1-2 PIGY PPIG PMPCA CAAP1 FAHD1 MIR4279 VAMP2 MALT1 PPP4C CNP GRM7 DLX1 RPL13A
POLR1E DAGLA SRSF3 SMIM10 EMC2 CNBP CCDC77 TOMM70 GDI2 LOC283335 CSE1L OAZ3 H2BC11 KCTD5 CHP1 NMNAT1 PRSS45P UBOX5 FNDC3B PSMB7 NMT1 MAP4 TRAP1 SMAD6 PIK3R3
RUVBL2 SHPRH ZCCHC3 AGAP11 GNAQ DISP2 DVL3 TRMT61B ANKRD42 NCOA5 SLC75A1 TAB1 KLHL10 GLRA3 POC5 GABARAPL2 DBF4B LOC100268168 UBB FAM135A FDXACB1 C1QTNF6 SLC26A4 SRP72 SRCAP
MOB1B SLC35B1 TDP2 CACNG3 CBLN4 TYW5 RPS2 PHIP RPLP0 FBXO8 ATXN2 ZFAND2B HSP90AA1 GRSF1 COA1 PKMYT1 GPN3 THUMPD3 TSFM PCOLCE DPYSL2 ARRDC3 S100A2 REST GABBR2
RPL17 GLRA2 MLLT10 FBXL8 GJA10 MAPK14 ASPSCR1 PTGES3 MIR137 CRACR2A FOXJ3 NDUFS1 FEM1B SMC6 TMEM268 P2RX7 SNORD42A NDUFA9 EPC2 CD63 ABRAXAS1 PHKG1 DNER USP28 ZHX3
TRPC7 PAG1 HNRNPD MRPS18C MGAT4B UBAC2 USP45 HCFC1 RPIA TOMM22 HMGN1 CALB1 CDC42SE2 SNX5 ZNF839 SNRPD2 GABPB2 FYN SSR4P1 FBN1 SNORD60 POLR2A TBPL1 NRSN1 ZNF581
NFKB2 RGS7 ZRANB2 SEC22C SF3B6 TSGA10 LOC100506474 SNORA70 NOL11 CRBN RHOJ GPR35 ATE1 GDF6 SKIDA1 ARHGEF15 UBXN1 BCL2 DNAJC30 VTI1A H4C5 C4orf33 MTCH2 MED11 KLHL7
RMI1 PIPOX CRELD2 RPL36A-HNRNPH2 ASPM LIPG RMRP ADAMTS1 SAMD5 MOV10 TMEM132E-DT HAPSTR1 MIR3615 ETHE1 TXNDC9 CCAR2 MRPL9 MFSD12 RBPJ MARCHF6 HEY1 PELP1 RTN2 ANKHD1-EIF4EBP3 PRPF3
SSR2 CUL4A POLR2K RBMS3 MED28 UBXN8 NUP35 DCAF7 ADAMTS4 TTC9B ERC1 EML2 TFAP4 HEXD DNAJC3 KLHL12 ADPGK DCUN1D5 SAMTOR SLEAR EMC4 PAQR4 AGO1 HDAC6 MIR572
ERCC1 ZNF274 LRP4 SCG2 KLHL2 POLR2D MRM2 HCAR1 SORCS1 AIF1L MGA MIA3 ETNK1 CEP57 GINS1 SYT14 KCNC1 IBA57 MIR1224 SBDSP1 EIF3E SCLT1 CDKN2B-AS1 ZWILCH MTREX
MRFAP1 PIK3R2 PLIN1 TMEM41B LONP1 ILF3 SREBF1 OMA1 TAAR5 RPS6KC1 RAPGEFL1 ADORA1 TMEM60 MIR3687-1 RLF GCM2 KIAA0319L MAF1 IDI1 RSRC2 FAN1 IGF2BP3 OLFM3 FAM76B ARL4A
DEDD NOVA2 UBE2A RAB2A CPSF1 UNC5C SPRY2 ARFGEF2 TOX3 MNAT1 MRPS27 MINDY1 BCL9L WDR11 GTPBP10 XPO4 NAGPA UBE2Z SUGCT PATZ1 CENPC CYB5R4 ANKRD50 BFSP1 UGDH
APBB3 LENG8 MCM5 ZNF614 LOC344967 URGCP MMUT MIR7-3HG PRIMPOL SMARCA5 JUNB EEF2 CEP95 RARB STX16-NPEPL1 PSMC1 GGA1 FASN YIPF4 PPP1R9B FAM219B LINC03042 EIF3B OPRM1 RAB32
EIF3M UBASH3B CDC37L1 BBC3 ZNF518A SNORD35B ARMC1 PTMA FKBP15 DMAP1 PAPOLA PRCP USP3 ABHD12 SREBF2 CCM2 NCSTN SRRM2 DCP2 SLC35G2 NINJ2 SNHG5 ZC3HAV1 SNHG9 DYNLT4
KRI1 GRIA2 RNASEH2C ITPRIPL2 INTS12 MIR4740 NYAP2 CCDC25 NOP53 DCAF10 LRRC3C SERPINE1 NUDT15 SEC22B CCL2 COPS7B VDR BBS7 SMARCD2 TBC1D19 CENPA ZNF707 SCRT2 CPLX2 IRF2BPL
MOCS3 RSF1 CELF4 PHKB RP9P PSMD5 CYP39A1 RBM12 TFPT UFD1 SNORA52 HOOK2 SLC35A4 DDX51 PQBP1 KIF11 MTBP COPS4 ENSA POLB ZNF697 TBC1D14 TTC39C EIF3H NDUFC2
TRIML1 MCM7 AGPAT5 PARP2 RCE1 GJA1 CCNC DDR2 CARMIL3 GEMIN8P4 IMMT DAB1 ZNF280D ARF1 POLR3E SYTL2 TRPM4 DNAJC7 HPCA ABCB9 FBL LRIT2 ICE2 PLSCR1 FKBP10
ACAA2 HSP90AB1 MARCHF7 ETAA1 MRPS35 RPL13AP5 ZZEF1 RPS7 CDH2 MIR3649 ZNF317 VIRMA SFI1 OLFM2 METTL23 MIR3184 H2BC4 C22orf46P TRIP13 RSL1D1 DDRGK1 HADHB ZNF844 UTP4 THAP7-AS1
ZGPAT MED18 STAT6 TMEM116 ST7L EXOSC3 KANSL3 AKAIN1 LETMD1 PABPC4 POLR3D ARVCF CSGALNACT2 CLCN2 SENP7 SCYL3 UBE2H KLHL5 EPN1 COX20 GNAO1 UQCC3 SSRP1 BFAR LPGAT1
TMED2 H2BC7 BOLA3 ZBTB37 SF3B2 ANXA2 ESCO2 ARPP19 KIAA0232 TRPM7 CATSPERZ ANKS3 ZNF16 HMGCR LOC728743 TIGD5 FRA10AC1 MGST3 MRPL19 AP4M1 RNF115 CKS2 MINK1 RBM48 RXFP3
FARP2 CCNI BMS1 EIF2B1 ZNF724 CCT7 DNAJC25 E2F8 LAMP5 C21orf91 VMA22 DIO3 H2AC25 SLTM AURKA ATF6 ARHGAP19-SLIT1 EPAS1 ZIC2 PCDHA2 MIR636 INTS5 KLF6 IL10RB HNRNPUL2
CC2D1B TMEM87B SCO1 DUSP10 POFUT1 CKAP5 RAN TTI2 ZSCAN30 GABRA1 MDC1 DPYD ATL3 SLC25A32 EEA1 MRPL39 COX16 RPL35 GID8 RNU12 XKR9 IL18BP AP3B2 HNRNPDL GPC6
CES3 PRUNE2 EFNA1 SSPOP KPNA5 RBM14 KCNC2 ATXN7L3 ASPHD1 DCPH1 SLC39A9 UGP2 MAIP1 MED21 TRIM25 SCAP TAF1D BLTP3B MSX1 NBAS NFAT5 HOXB5 METTL2A SNORA71D RPL37
DLGAP1 PPM1G HNRNPA1P10 MARCKS HMGCL C19orf48P FADD ING2 CSRP1 ELP3 PTGR2 RPL26L1 NUDT1 CHMP2A RPL34 DNAJC9-AS1 TAF6 EEF1D RPL36 MRPL32 DCP1A WDR1 TRMU KCTD20 KCNQ5
FGD2 SNORD75 C3orf80 TUSC2 CPSF3 MYO9B VAMP1 COPS5 POLR2H PRR11 MAPK8IP1 HARS1 DNMT3A STX10 HSP90B1 PRUNE1 ACTR3B SCUBE3 ACTL6B LNX2 ATP6V1B2 SCAF1 PCSK1 GINM1 CALCOCO2
TOE1 SMG5 HERC1 COL1A2 NDUFA1 ZNF517 SPINT3 PTBP1 TMEM123 NAB2 DLX2 HNRNPL SELENOI MED20 SEC24C MOB4 DHDDS NPM1 MXD1 MDK ASCL4 SNHG1 C9orf72 CYTH2 CDK12
UNC13C CLVS1 GOLGA2 HSPA8 SPACA5 LSM7 KCTD15 SLC35F1 USF2 DR1 IL4I1 CCDC97 TXNL1 MED4 TTLL11 OPTC DOCK5 RNU11 SLC35F4 USO1 SNORD74 NUP62 PTPN14 CSTF1 ETV5
DHX29 USP38 DSN1 ACVR1 ESYT2 MIR191 COX7B CHAMP1 BRWD1 HTR1A TP53 CCR10 TRADD ARSJ TRAPPC14 B4GALT7 IFT80 SNORD26 H2AC4 RPL37A C8orf44 LAMTOR5 MYCBP2 PIGB LMNB1
SWSAP1 UBQLN4 MBLAC2 BBS1 TRPV1 PPM1D MIR3200 ZNF276 SNORD28 OS9 E2F3 KDM4C CHTF8 HPF1 LOC643923 LGR4 IP6K1 TGOLN2 PLK4 PCNA-AS1 PPP1CA PRNP LINC00313 RPS8 SRFBP1
THAP10 ZNF692 MYL12B ZNF767P OARD1 SHMT2 SCAMP5 TRIM41 MRPS28 ATP5F1B OR1I1 ERVFRD-1 MIR124-3 METTL16 HDDC3 HES3 LOC729911 MYT1 POU3F3 RNF213 GPATCH2L HP1BP3 CEP15 EPCIP-AS1 RTN4
SFR1 TPH2 RTEL1-TNFRSF6B EMG1 DIDO1 PIRT POU6F2 POLG2 RASL11B GALK2 CTNND1 ARFRP1 CSNK2A1 PARD3B PEAK1 OAZ1 PRRG2 NTPCR SETD1B PSMD4 UBE2S ACAD9 DBX1 PTCD2 NDRG1
IER5 ATP5PF VPS37B NDUFS7 PEX1 SPRTN AHNAK ZC3HC1 OBI1 RPF1 SIN3A TOMM6 LINC00473 ERH DHX33 SQSTM1 SPATA2 SCRIB LSG1 MIR1539 PDRG1 TUBB3 SNRPA LAMTOR2 FBXO15
CCND3 WASHC4 GRK5 FADS1 TAOK1 ARB2A SNORD101 SNORD35A LOC339166 ZFC3H1 TUBA1B SAV1 VPS26C ENPP1 TIMM9 HNRNPF SRP14 TRIM47 MAFG PYGB ARMC5 BRD8 PLAU NPLOC4 UQCC6
GBA1 UBR2 SMARCD1 DNAJB2 TCP1 GFER RPL17-C18orf32 NDUFS3 NKIRAS1 DPH5 GAREM2 DRG2 RAB3GAP1 CASD1 USP30 ARF6 SNORD55 RBM45 RPS24 SANBR MIR100HG KLHL20 PRTG FOSL2 PXDN
ZC3H12A ACTB LINC02716 MIRLET7I GABARAP MIR21 EPRS1 ZNF76 CHCHD2 SFSWAP TAGLN DVL2 NOG SMCHD1 PLEKHB2 DDHD2 CAMK2D TRAFD1 NXPH1 TMEM204 PSMB1 RPPH1 SGCD ARL2 NSUN4
CTNNA2 ATM WBP11 EWSR1 PPP1CB DKC1 ACTR3 NMBR CDC42EP1 ETF1 ENO1 SAFB POLE TMEM115 DYNC2H1 BRIX1 CFAP97 SGMS1 POU4F2 WNT6 NSG2 TRIM38 SIRT6 NEUROG2 LGI4
DCAF11 THAP1 WDR81 UHMK1 MMAB AGO2 MIR4754 ACTMAP MAPK11 FBXW2 BTF3 MIR24-2 LOC286094 CEP85L MDFIC TMEM9B ATAD3B SHMT1 OR10A4 SLC39A1 PRDX1 LIPT1 EXTL2 HINFP ZBTB4
LEO1 ANXA5 SLC39A13 H3C4 RABGGTB ZMAT2 STK4 ESF1 USP47 MAFG-AS1 MOB3A PFN1 CXXC4 PRMT2 NOPCHAP1 DRD3 ADRA1D SNORD59A ACSL3 MOGS FNBP1 WASF2 MAT2A EPS8 RPS27A
LOC100128164 MESTIT1 BDNF-AS KCNQ2 ALX1 EFHB KHDRBS3 SH3GL1 B4GALT4 SOX4 OPA1 SIRAL1 TOMM7 TET1 TOB2P1 ZNHIT3 GAS2 PCNT MIR125B1 SPEN PIK3R1 ACD ZSWIM5 CDC45 TNPO1
RPS19 FMC1 GPR158 ATAD2 NPDC1 SEPTIN7 CDKN2C MDGA1 CPLX1 LINC01587 SNORD2 TMEM248 CREB3L4 FBXO24 MIR4257 JUN RAB41 CNRIP1 SHC3 CTR9 ADGRA2 RAPGEF6 RAD51AP1 VPS33A GPR157
GLI4 PPP1R15B SDE2 GTF2H1 IQCE TAF8 PCDH18 RRN3 PTP4A2 CLSPN POLG C4orf46 SNORD88A THUMPD1 MAD2L1 EIF6 LINC00324 GRWD1 HDAC3 SAAL1 SART3 PXMP2 RPL7A LDHA NDUFA10
MRPL4 UBE2T ZNF721 AGK ASAH1 TMEM214 ATPAF1 EP300 PCSK2 ALG3 RAB22A NELFA TOR3A CBX3P2 CCDC174 CCDC17 TRMO TIGD3 DDX6 JMJD6 MAD2L1BP SBNO2 WDR75 PIP4P2 PCSK7
PRXL2B MIR4449 KCTD9 TRPT1 GABRB3 GABPB1-IT1 HINT3 CACNB3 TMED9 RADX ASCC3 USF1 DUS1L GINS4 PLAG1 RTL10 MADD LINC01465 SERINC1 SNRNP70 MRPS21 GAN STAT5B RSBN1 FAM24B-CUZD1
UBE2J2 INTS13 ALKBH1 DCAKD LHX3 HSPD1 NEFM UBALD2 BNIP1 RPL14 PCDHAC1 ZNF282 MPV17 ZEB1 CAMTA2 ZNF544 POP4 IQCH DHX38 C15orf61 GCN1 MIR23AHG TRIM28 EEF1AKMT2 SUGT1
C19orf73 EIF4G2 NXT2 HNRNPLL QSER1 NXF1 GNB2 RNF114 SLC16A1 TMEM105 ZNF234 MCRIP2 PSMD3 RFC3 THAP2 SNORD18A ITGA5 ZNF180 PSMG4 NBR2 EVA1B PPARD MIR130A AIP SLC25A45
MLF2 LOC256880 TMEM126B STARD3 SPRYD4 DHX9 RPL26 NSA2 CSDE1 CATSPERD MTHFS HRH3 RRS1 IGSF9 RRP1B TOP3B SNORD49A RAMAC UHRF2 PAAF1 H2AC15 BRWD1-AS1 SNX18 RIPK2 TMEM14C
COQ2 CPD KIFC3 MTFMT SEMA4C EEF1E1 PRMT9 CROCC NALF2 PENK UBP1 PRR19 PRPF19 KPTN RAMP2 INTS14 SEPTIN10 ESYT1 SPRED2 PGLS DALRD3 EIF5A PTPRO PTPRG MUTYH
EID2 NOC3L ROCK1 TLE3 ATP5MJ GPATCH2 TMEM18 EBF2 ICE1 LRRC59 KRT10 EIF4EBP2 FOXK1 PNISR SCAMP3 CHEK1 SNORD45A DNAJC17 STX18 TRIM24 TAF13 PSMC5 ING1 DDX50 SCAF4
DNAJB14 NDST2 TUBGCP5 RPS28 DELE1 C1orf21 WT1-AS RPS26 CPLX3 MIR7-3 S100A1 WSB1 ERLIN1 PSD YIF1A MST1P2 ATF4 LOC644656 CRYBA2 H3P6 ARHGDIA NPAS4 ELK4 FKBP1B DOHH
EIF4A3 FIZ1 NDUFC1 CSAD NUDT22 RCHY1 RAD51L3-RFFL RPL31 TBC1D13 CHMP3 RPS3A APLP2 SEM1 VPS9D1 GATC H2AC21 FBXO28 PARD6A CDC73 AGAP3 LRRIQ1 MBD3 CBX5 RPL18A GLRA1
RHOG BCDIN3D CIDEB TSPAN19 TMX3 SEC24A ZNF350 NUP85 ARL6IP4 PDE2A TBL2 ECE2 RAD21 EXOC3-AS1 LACTB2 ARID1B NGLY1 TSLIG3B POLR2B C8orf82 GTPBP2 ZSCAN16 CMAS SEZ6 XKR4
RAB35 SERPINF1 RIC3 FGFR1OP2 FGFR1 RETREG2 UNC45A RGL4 POLR3A NPAT HTR7P1 GALNT11 PPME1 TTC21A H1-4 SMPD3 GPR107 ANAPC5 TAF9 SYNJ1 ZBED1 PRDM10-DT CCNG2 TNIP2 H2AC6
CHRNA2 ZBTB2 ADM5 STRAP MBNL1 ADNP RGS17 KBTBD4 PSCA SCG3 PJA2 PFDN2 PRKAG1 TCF25 GTF3C5 NHERF1 HIC1 BRD9 TIPRL GRID1 INO80 SRSF7 CHCHD4 SNORD4B ISY1-RAB43
SNRNP27 IREB2 DDX27 PPFIA3 BRAP RAD23B ZNF823 S100A10 ZNF443 ITPR2 TMEM88 FAM43A GRM1 MRPS15 ALKBH3 PDE7A TMEM132C LOC646471 GOSR2 PDE8A MRTFA DNM3OS SNORA16A RAB20 MRPL22
LOC100505478 ZSWIM8 KCNMA1 SAPCD2 BACH2 BTBD19 RNF11 FYRD1 SMG8 SNORD27 MVK GTF2I NMNAT2 CHMP6 MIR301B CFAP299 UQCRB RTEL1 SUPT6H NDUFB10 HNRNPA3 MAN1A2 UTP3 USP36 CHTOP
ATR RAD21-AS1 NSMAF FSTL5 TBC1D30 SLC39A14 TUBB6 LGR5 UQCRC1 DTNB ACADM TFAM TARS1 SHBG CCDC102B SLC15A4 PPIL4 CYB5D1 G6PC3 NAA25 PRELID3A WDR20 TIMM21 DPYSL4 EXD3
HNRNPH3 PCID2 WDR43 GNPAT TBCB DPP3 ENTR1 GLI3 CLDN4 SUB1 LHX2 VPS28 SF3B3 RGL2 SAE1 MIR1245B ROPN1L CREG2 RER1 AHI1 SNORA61 CRIP2 NIM1K SLC9A3-OT1 SPATS2
RBBP5 RNPC3 FEM1A LRP11 ARID1A HCG11 TMEM68 PSMB3 ARMC7 SNAPC2 CECR3 PTPN2 TKFC SYT13 MAP3K11 ICOSLG UFC1 FAM53C FAM174C TAF7 MIR4523 CLEC3B SLC3A2 THAP3 NRBP1
MALAT1 CASP3 COPS9 MIR3692 CLVS2 PCIF1 SNHG29 SNORD33 ZBTB41 LOC100507557 CDK5R1 MIR4505 ACAD11 CCNG1 HEBP2 KYAT3 UCN THOC5 WDR35 YTHDF2 RNF146 NR6A1 NAPEPLD ATG3 XRN1
TLCD5 MIR199A2 TMEM196 SPATA2L OSCP1 DDX21 SMIM19 CRAT RGS2 AKR7A2 PLAUR PIGH ZNF436 USP39 ZNF664-RFLNA LNPEP H1-10-AS1 LYSMD3 FBLL1 HIVEP1 UNK PTRH2 ZNF432 KIF2C SCYL2
YWHAH TMEM69 SCRT1 ZNF672 PPP4R3B H2AC17 SNORA64 C2CD3 SSR1 DRD2 SPATC1 AKR1A1 EIF5B KIF20A NONO BMF HPS4 GALNT7 C1QTNF3 PRIM1 LRP12 CDK1 HNRNPR GAD1 FZD1
SUV39H2 FEM1C SLC6A5 RPL41 ODAD4 HPS5 CBX3 CCNT1 NOLC1 RFPL4B P3H4 SNORD15A TMSB4X MEF2A NCAM2 TAF11 TNFRSF10B CPSF2 ZNF608 NKAP CLPTM1 TACO1 MBTPS2 ADARB1 CYP27C1
TSPAN4 AMACR H2AC8 AURKB PAX5 RMDN3 FLJ21408 ZSWIM6 SRSF8 ZSCAN25 ASF1A CTXN2 RCC2 COXFA4 DAPK3 QRICH1 GAB2 ATP5IF1 IPO4 CENPB LOC100507217 MLH1 NMI ARPC1A ANKRD13C-DT
MRPL12 SAR1B HSPA5 CDK13 MICU1 UBR5 KLHL21 BCLAF1 KIF18B NDUFS2 NUF2 TSC1 PTPN11 VCAN TMCO1 DUS2 SLC1A5 BCL3 EFHC1 HCN2 TOMM5 LRRTM4 ERF RNF123 MAPT
ACYP1 EIF2S2 DPY30 AP5Z1 WWP1 ELK3 HSPB1 RPL36A H3C1 ZEB1-AS1 ACAN TMEM238 MIR4466 KXD1 COX10 SKOR1 COQ4 TOR1B CARTPT ZYX SYNRG MCM3AP SLC38A2 PDE8B PFDN5
PHB2 SNORA44 BMPR1B LIMK1 NDUFAF5 NDOR1 COA6 RNASEH1 GATD3 OGDH SBK3 COQ8A SPR FMO4 AZIN1 ABT1 TYW3 PAXBP1-AS1 DNAJB1 AP4E1 ZNF23 ACBD6 MACF1 SNIP1 GPATCH4
ZNF624 FANCC PTDSS1 AMOTL2 FGF1 FRG1 IRF9 RPUSD4 ST8SIA5 NAA50 RAB11A FKBP1A SNRPG PPM1E CILK1 STYXL1 POU4F3 SLC35H1 LIN28A L3HYPDH GNG5 NT5C2 RNF126 ASIC1 IL17F
ZMIZ1 GABRD DPP8 THYN1 MCU PTPRK ATP6V0E1 IFNAR1 SNORD104 SECISBP2

Gene set: REST_PFSK-1_hg19_3
